# ONECUT1 (one cut homeobox 1)

Organism: Homo sapiens
Source: TransmiR v3, literature

Activated microRNAs (1):
- hsa-mir-122: PMID 26825606
